Organism: Aspergillus nidulans FGSC A4
Source: Gene Ontology annotations
Aspect: molecular function
Evidence codes: IEA electronic annotation

Genes annotated directly (2):
- gem1 (ERMES complex Ca(2+)-binding regulatory GTPase GEM1): enables, IEA
- mdmB (protein mdmB): enables, IEA

GO term: mitochondrion-endoplasmic reticulum membrane tether activity
The binding activity of a molecule that brings together a mitochondrial outer membrane and an ER membrane either via membrane lipid binding or by interacting with a mitochondrial outer membrane protein, to establish or maintain the localization of the mitochondrion.
Identifier: GO:0140474
Synonyms: endoplasmic reticulum-mitochondrion membrane adaptor activity; endoplasmic reticulum-mitochondrion membrane tether activity; ER-mitochondrion membrane adaptor activity; ER-mitochondrion membrane tether activity; mitochondrion-endoplasmic reticulum membrane adaptor activity; mitochondrion-ER membrane adaptor activity
Parent terms: is a endoplasmic reticulum-organelle membrane tether activity
